TMEM158 (Homo sapiens): relations recorded in curated interaction databases

TMEM158 interacts with BTNL2 (BioGRID) [PMID 33961781]; TOP3B (BioGRID) [PMID 35748872]; TRIM67 (BioGRID) [PMID 36215168].